Compound: INDAPAMIDE
Species: Homo sapiens
Database: DGIdb

Targets (5):
- APEX1 (apurinic/apyrimidinic endodeoxyribonuclease 1): DTC
- KCNE1 (potassium voltage-gated channel subfamily E regulatory subunit 1): TEND, TdgClinicalTrial
- KCNQ1 (potassium voltage-gated channel subfamily Q member 1): TEND, TTD, TdgClinicalTrial
- SLC12A3 (solute carrier family 12 member 3): inhibitor; ChEMBL
- TRIB3 (tribbles pseudokinase 3): PharmGKB
